Organism: Danio rerio
Source: Gene Ontology annotations
Aspect: biological process
Evidence codes: IEA electronic annotation; IGI genetic interaction; IMP mutant phenotype

Genes annotated directly (11):
- ccnd1 (cyclin D1): acts upstream of or within, IGI with dmbx1a, dmbx1b PMID:25872183
- uba2 (ubiquitin-like modifier activating enzyme 2): acts upstream of or within, IMP PMID:34040189
- ube3d (ubiquitin protein ligase E3D): acts upstream of or within, IMP PMID:32200270
- dmbx1a (diencephalon/mesencephalon homeobox 1a): acts upstream of or within, IGI with vsx2, dmbx1b PMID:25872183; IGI with dmbx1b PMID:25872183; IGI with dmbx1b, ccnd1 PMID:25872183 | involved in, IEA
- vsx2 (visual system homeobox 2): acts upstream of or within, IGI with dmbx1a, dmbx1b PMID:25872183; IMP PMID:25872183
- dio1 (iodothyronine deiodinase 1): acts upstream of or within, IGI with ZFIN:ZDB-MRPHLNO-091028-1, ZFIN:ZDB-MRPHLNO-100525-3 PMID:26802877
- elovl2 (ELOVL fatty acid elongase 2): acts upstream of or within, IMP PMID:39608569
- tulp1b (TUB like protein 1b): acts upstream of or within, IGI with ZFIN:ZDB-GENO-221212-3 PMID:36396940; IMP PMID:36396940
- dmbx1b (diencephalon/mesencephalon homeobox 1b): acts upstream of or within, IGI with vsx2, dmbx1a PMID:25872183; IGI with dmbx1a PMID:25872183; IGI with dmbx1a, ccnd1 PMID:25872183 | involved in, IEA
- atoh8 (atonal bHLH transcription factor 8): acts upstream of or within, IMP PMID:20532172
- tulp1a (TUB like protein 1a): acts upstream of or within, IGI with ZFIN:ZDB-GENO-221212-3 PMID:36396940; IMP PMID:36396940

Further genes annotated to more specific terms (3):
- atp6v1h (ATPase H+ transporting V1 subunit H)
- csf1ra (colony stimulating factor 1 receptor, a)
- olfm1a (olfactomedin 1a)

GO term: regulation of neural retina development
Any process that modulates the rate, frequency, or extent of neural retina development, the progression of the neural retina over time from its initial formation to the mature structure. The neural retina is the part of the retina that contains neurons and photoreceptor cells.
Identifier: GO:0061074
Parent terms: is a regulation of developmental process
Regulates: regulates neural retina development
Child terms with annotated genes: positive regulation of neural retina development (3)
